Gene set: HP_PROFOUND_HEARING_IMPAIRMENT
Species: Homo sapiens
Database: MSigDB 2026.2.Hs, Human Phenotype Ontology
Description: Profound hearing impairment. A profound (essentially complete) form of hearing impairment (over 80 dB) in which speech is inaudible, even when spoken loudly. [https://orcid.org/0000-0002-0736-9199, PMID:40407660]
Exact source: HP:0012715

Members (15):
KCNQ1, MYO15A, SLC12A2, CIB2, YARS1, EPS8, FGF3, KARS1, RBMX, PMP22, GPSM2, PRPS1, NEUROG1, KCNE1, RDX
